GO term: regulation of sporulation resulting in formation of a cellular spore
Species: Dictyostelium discoideum
Database: Gene Ontology annotations
Description: Any process that modulates the frequency, rate or extent of spore formation.
Identifier: GO:0042173
Parent terms: is a regulation of sporulation
Regulates: regulates sporulation resulting in formation of a cellular spore
Child terms with annotated genes: negative regulation of sporulation resulting in formation of a cellular spore (1); regulation of asexual sporulation resulting in formation of a cellular spore (2); positive regulation of sporulation resulting in formation of a cellular spore (2)
Aspect: biological process
Evidence codes: IMP mutant phenotype

Genes annotated directly (1):
- pkaC (PKA family protein kinase): acts upstream of or within, IMP PMID:14680693

Further genes annotated to more specific terms (3):
alxA dimA srfA
